# nuclear-transcribed mRNA catabolic process, nonsense-mediated decay (GO:0000184)

Organism: Saccharomyces cerevisiae
Source: YeastEnrichr library GO Biological Process 2018
Set type: genes annotated to a Gene Ontology biological process

Genes (26):
NMD4, SKI3, NMD2, PUB1, MTR3, STO1, RRP45, RRP42, RRP43, CDC33, SKI2, NAM7, SKI7, XRN1, SKI6, RRP4, ECM32, SKI8, RRP40, EBS1, CSL4, DIS3, RRP46, UPF3, EST1,
DBP2
